# CTTNBP2NL

Organism: Homo sapiens
Source: miEAA, miRTarBase mature

microRNAs (33):
- hsa-miR-1236-5p
- hsa-miR-1286
- hsa-miR-329-3p
- hsa-miR-4452
- hsa-miR-545-3p
- hsa-miR-8485
- hsa-miR-4719
- hsa-miR-377-3p
- hsa-miR-1305
- hsa-miR-3164
- hsa-miR-4722-5p
- hsa-miR-3120-3p
- hsa-miR-590-3p
- hsa-miR-4775
- hsa-miR-4789-3p
- hsa-miR-324-5p
- hsa-miR-3192-5p
- hsa-miR-4496
- hsa-miR-4738-3p
- hsa-miR-335-3p
- hsa-miR-93-3p
- hsa-miR-603
- hsa-miR-585-5p
- hsa-miR-362-3p
- hsa-miR-374c-3p
- hsa-miR-6820-3p
- hsa-miR-491-3p
- hsa-miR-139-5p
- hsa-miR-5682
- hsa-miR-607
- hsa-miR-4511
- hsa-miR-3941
- hsa-miR-873-5p
